Disease: syndromic X-linked intellectual disability 5
Species: Saccharomyces cerevisiae S288C
Database: Alliance of Genome Resources disease annotations
Description: A syndromic X-linked intellectual disability characterized by intellectual disability and variable features including choreoathetosis, hydrocephalus, Dandy-Walker malformation, seizures, and iron or calcium deposition in the brain that has material basis in mutation in the AP1S2 gene on chromosome Xp22.
Identifier: DOID:0060800
Synonyms: Dandy-Walker malformation with mental retardation, basal ganglia disease, and seizures; Fried syndrome; mental retardation, X-linked 59; mental retardation, X-linked syndromic 21; mental retardation, X-linked syndromic 5; mental retardation, X-linked syndromic, Fried type
Parent terms: is a syndromic X-linked intellectual disability; is a X-linked recessive disease; is a visual epilepsy; is a Dandy-Walker syndrome; is a basal ganglia disease
Evidence codes: IEA electronic annotation

Associated genes (1):
- APS1 (Aps1p): implicated via orthology, IEA based on AP1S2 (Hsa), Ap1s2 (Mmu)
